Disease: Ectodermal Dysplasia
Species: Homo sapiens
Database: DisGeNET, curated associations
UMLS: C0013575
Class: Disease or Syndrome

Associated genes (6):
- GJB6 (gap junction protein beta 6): score 0.41; CTD; 0 papers
- RHOA (ras homolog family member A): score 0.30; CTD; 1 papers
- ITGB4 (integrin subunit beta 4): score 0.30; CTD; 1 papers
- ODC1 (ornithine decarboxylase 1): score 0.30; GENOMICS_ENGLAND; 1 papers
- BMS1 (BMS1 ribosome biogenesis factor): score 0.30; CTD; 0 papers
- DHX40 (DEAH-box helicase 40): score 0.30; GENOMICS_ENGLAND; 0 papers
